Organism: Pseudomonas aeruginosa PAO1
Source: Gene Ontology annotations
Aspect: molecular function
Evidence codes: IBA biological aspect of ancestor; IEA electronic annotation

Genes annotated directly (1):
- PA4115 (hypothetical protein): enables, IEA; IBA

GO term: pyrimidine-5'-nucleotide nucleosidase activity
Catalysis of the reaction: H2O + a pyrimidine 5'-nucleotide = ribose-5-phosphate + a pyrimidine.
Identifier: GO:0047405
Parent terms: is a hydrolase activity, hydrolyzing N-glycosyl compounds
